Organism: Canis lupus familiaris
Source: Gene Ontology annotations
Aspect: molecular function
Evidence codes: IEA electronic annotation

Genes annotated directly (1):
- NSD3 (nuclear receptor binding SET domain protein 3): enables, IEA

GO term: histone H3K4 dimethyltransferase activity
Catalysis of the reaction: L-lysyl4-[histone H3] + 2 S-adenosyl-L-methionine = 2 H+ + N6,N6-dimethyl-L-lysyl4-[histone H3] + 2 S-adenosyl-L-homocysteine. This reaction is the successive addition of two methyl groups to the unmethylated lysine residue at position 4 of histone H3, producing histone H3K4me2.
Identifier: GO:0140946
Synonyms: histone H3K4 dimethylase activity; histone lysine N-dimethyltransferase activity (H3-K4 specific)
Parent terms: is a histone H3K4 methyltransferase activity
